Organism: Homo sapiens
Source: miEAA, miRWalk GO mature

microRNAs (17):
- hsa-miR-17-5p
- hsa-miR-197-3p
- hsa-miR-106b-5p
- hsa-miR-941
- hsa-miR-877-5p
- hsa-miR-335-5p
- hsa-miR-375-3p
- hsa-miR-125b-5p
- hsa-let-7e-5p
- hsa-miR-340-3p
- hsa-miR-16-5p
- hsa-miR-505-5p
- hsa-miR-20a-5p
- hsa-miR-124-3p
- hsa-miR-106a-5p
- hsa-miR-92a-3p
- hsa-miR-222-3p

microRNA set: GO0019932 second messenger mediated signaling
